Organism: Homo sapiens
Source: miEAA, miRTarBase mature

microRNAs (69):
hsa-miR-1273h-5p hsa-miR-149-3p hsa-miR-1827 hsa-miR-188-5p hsa-miR-194-5p hsa-miR-2116-3p hsa-miR-24-3p hsa-miR-25-5p hsa-miR-30b-3p hsa-miR-30c-1-3p hsa-miR-30c-2-3p hsa-miR-3122 hsa-miR-329-3p hsa-miR-362-3p hsa-miR-3657 hsa-miR-3689a-3p hsa-miR-3689b-3p hsa-miR-3689c hsa-miR-3909 hsa-miR-3913-5p hsa-miR-3929 hsa-miR-3941 hsa-miR-4284 hsa-miR-4478 hsa-miR-450a-1-3p
hsa-miR-4649-3p hsa-miR-466 hsa-miR-4668-5p hsa-miR-4669 hsa-miR-4672 hsa-miR-4695-5p hsa-miR-4722-5p hsa-miR-4728-5p hsa-miR-4768-3p hsa-miR-4780 hsa-miR-485-5p hsa-miR-5192 hsa-miR-548g-3p hsa-miR-5690 hsa-miR-603 hsa-miR-623 hsa-miR-6513-5p hsa-miR-658 hsa-miR-662 hsa-miR-665 hsa-miR-6735-3p hsa-miR-6740-5p hsa-miR-6749-3p hsa-miR-6768-3p hsa-miR-6779-5p
hsa-miR-6780a-5p hsa-miR-6780b-3p hsa-miR-6785-5p hsa-miR-6788-5p hsa-miR-6799-5p hsa-miR-6808-5p hsa-miR-6840-3p hsa-miR-6852-3p hsa-miR-6866-3p hsa-miR-6883-5p hsa-miR-6884-5p hsa-miR-6893-5p hsa-miR-7106-5p hsa-miR-7160-5p hsa-miR-8485 hsa-miR-887-5p hsa-miR-890 hsa-miR-892a hsa-miR-940

microRNA set: CBY3
